ARNTL2 (basic helix-loop-helix ARNT like 2)
Homo sapiens, ChEA3 tissue library, prostate

Content: genes co-expressed with the factor in samples of this tissue

Co-expressed genes (300):
MET, CDCP1, FRMD6, PLCXD2, PLS3, KIAA1549L, SMCO2, ITGA2, MAP4K4, HAS2, HBEGF, CD55, MYO1B, PANX1, IL13RA2, SPAG9, IL23A, ITGA6, PHLDA1, FERMT1, ETS1, CD59, IFNE, TNFRSF21, SERTAD2,
CLINT1, GPAT3, CXCL6, SERPINB7, SERPINB8, STK17A, TFPI2, PPP4R1, ELK3, ZC3H12C, OTUD4, KLF5, SOX7, INHBA, PPTC7, SLC20A2, ARSJ, ARHGEF28, TIAM1, CXCL8, CLDN1, DUSP7, LPAR1, RAP2B, NRBF2,
GALNT5, PPARG, P2RY2, SIX4, OXSR1, WARS1P1, MREG, PPP4R4, MALL, IRAK2, KLF10, PSMD1, VDAC2, GLIPR1, CAPN2, GPD2, CAB39, UTP20, GCLM, LIPM, ZNF185, NUDCD1, SH3TC2, MAPK6P3, PSMA3,
HAS3, SERPINB2, FBXW10B, EDN1, RP11-62J1.3, AC013444.1, SPRED1, RPL7P25, SACK1B, ITGB1P1, MACC1, TMEM92, BCAR3, VPS4B, ARHGAP21, ERO1A, LPXN, ANXA7, MED21, SOWAHC, RAD51AP2, IFNA20P, C2CD2, TRMT6, FGD6,
RP6-99M1.1, USP12, SGPP2, PARD3, C3orf52, ITGB8, FBN2, RP3-389A20.5, SEMA7A, RP11-136F16.2, SMAD3, IFNA1, ARL14, CEACAM1, NIPAL4, KPNA4, FUT8, UBASH3B, ECD, EHD4, UTP3, CYRIB, TGFA, PNO1, VCL,
RPS2P44, FOXQ1, ADK, SNAI2, GBE1, CDYL, IER3, VEZF1, IFNA22P, DCBLD2, ELF4, CLCF1, NRG1, RP11-247I13.6, DHRS9, EXT1, NEDD1, WDR36, AP3M1, NIP7, EPHA2, ADORA2B, RP11-385D13.1, NAV2, SLC14A1,
DSC3, GADD45A, MNAT1, LYLDT1, CEACAMP11, SLK, RP11-15J10.1, SPIRE1, MSN, MMP10, HRH1, PSMD4P1, CAMK1G, ITGB1, IL18, FOXN2, CAMSAP2, DDX18, CNTNAP3, YWHAZ, TAF1A, TBC1D23, SLC20A1, RAI14, DDX47,
ZNF281, SRPK1, RNF182, MIMS1, RP11-530N7.2, PMAIP1, MMP3, NUP153, ASAP1, TMPRSS11A, TMPRSS11D, RP11-640B6.1, BMS1P13, RPL17P11, GPR39, ABHD5, LRP8, TES, RIPK2, MAX, ADGRF1, LAMC2, CXCL1, ABLIM3, ANXA2,
PSMD14, ARHGAP29, AC114812.10, LMO7, TAF2, ACSL4, NOC3L, KLK10, HMGN1P17, CD44, OSBPL3, TNFAIP3, CHRAC1, MYOF, WDR43, DKK1, KCNQ5, SH3RF2, EHD1, MPZL2, FAM3C, CD274, NFKB1, TNFRSF10A, VEGFC,
VSNL1, AGO2, C6orf141, PRRC2C, IFNWP2, SPRED2, WNT7A, DPF3, NIPAL1, HMGA2, CLTRN, PKP2, RAB22A, IFIT5, DAPP1, PLEK2, DUSP5, ARHGAP42, OR2A3P, UTP25, CHML, RPL23AP55, AGPS, IWS1, CLOCK,
RPE65, PATL1, EGFR, RP2, GAPDHP49, YES1, PLAUR, MSANTD3, SLC38A2, DUSP4, SLC9C1, NOL7, FJX1, LONRF3, PTPN12, SYT16, PITPNB, CDV3, AC016831.3, CREB5, FLRT3, DNAJC9, EFNB1, CORO1C, TAF1B,
UBA6, B3GNT3, EIF2S1, EPB41L3, YBX1P7, KRT37, BMP2, GNA13, GAREM1, ROCK2, SQOR, NCEH1, SERPINB1, MED14, RAN, TM4SF1, F2RL1, ANXA5, SLCO4A1, SIPA1L1, HIVEP2, USP38, DST, UGT1A5, RPL36AP33
